Life stage: 184 min post first-cleavage Ce
Species: Caenorhabditis elegans
Database: WormBase development annotations
Description: The time period encompassing the 184th minute post first cleavage at 20 Centigrade with respect to Sulston's lineage tree.
Identifier: WBls:0000295
Parent terms: is a occurrent; is a C. elegans life stage occurring during gastrulation; part of gastrulating embryo Ce

Genes expressed at this stage: WBPaper00040986 (107):
- alr-1 (Homeobox ARX homolog alr-1)
- aptf-4 (Transcription factor aptf-4)
- attf-2 (AT hook Transcription Factor family)
- attf-4 (AT hook-containing protein attf-4)
- B0310.2 (C2H2-type domain-containing protein;Putative zinc finger protein B0310.2)
- C25D7.10 (TPT domain-containing protein)
- C50F7.5 (Basic proline-rich protein)
- cdc-5L (Cell division cycle 5-like protein)
- ceh-16 (Homeobox protein engrailed-like ceh-16)
- ceh-21 (Homeobox protein ceh-21)
- ceh-27 (Homeobox domain-containing protein)
- ceh-36 (Homeobox protein ceh-36)
- ceh-41 (Homeobox domain-containing protein)
- ceh-43 (Homeobox domain-containing protein;Homeobox protein ceh-43)
- ceh-6 (Homeobox protein ceh-6)
- cep-1 (Transcription factor cep-1)
- cnd-1 (Neurogenic differentiation factor 1)
- cwn-1 (Protein Wnt-1)
- dhhc-10 (Palmitoyltransferase)
- die-1 (C2H2-type domain-containing protein)
- dpl-1 (Transcription factor dpl-1)
- dpy-31 (Zinc metalloproteinase dpy-31)
- dsl-1 (Delta-like protein dsl-1)
- eef-1A.1 (Elongation factor 1-alpha)
- egl-27 (Egg-laying defective protein 27;GATA-type domain-containing protein)
- egl-5 (Homeobox protein egl-5)
- elt-1 (GATA-type domain-containing protein;Transcription factor elt-1)
- elt-2 (Transcription factor elt-2)
- elt-6 (Transcription factor elt-6)
- end-1 (GATA-type domain-containing protein)
- eor-1 (C2H2-type domain-containing protein;Zinc finger protein)
- F16B12.6 (DUF7747 domain-containing protein)
- F21D5.9 (C2H2-type domain-containing protein)
- fkh-4 (Forkhead box protein fkh-4)
- gadr-1 (pseudo)
- glp-1 (glp-1/Notch intracellular domain)
- his-72 (Histone H3.3 type 2)
- hlh-1 (Myoblast determination protein 1 homolog)
- hlh-16 (BHLH domain-containing protein)
- hlh-26 (Helix-loop-helix protein 26)
- hlh-3 (Helix-loop-helix protein 3)
- hmg-1.2 (High mobility group protein 1.2)
- hmg-11 (HMG)
- hnd-1 (Hand transcription factor 1)
- hsp-3 (Heat shock 70 kDa protein C)
- irx-1 (Putative iroquois-class homeodomain protein irx-1)
- isw-1 (Chromatin-remodeling complex ATPase chain isw-1)
- lin-1 (ETS domain-containing protein)
- lin-11 (Protein lin-11)
- lin-13 (Zinc finger protein lin-13)
- lin-26 (Transcription factor lin-26)
- lin-32 (Protein lin-32)
- lin-39 (Homeobox protein lin-39)
- lir-2 (C2H2-type domain-containing protein)
- lsy-27 (Zinc finger protein lsy-27)
- mab-5 (Homeobox protein mab-5)
- madf-10 (MADF domain-containing protein)
- mel-28 (Protein mel-28)
- mep-1 (MOG interacting and ectopic P-granules protein 1)
- mir-57 (ncRNA)
- mml-1 (BHLH domain-containing protein;Protein WBSCR14 homolog)
- moe-3 (CCCH-type zinc finger protein moe-3)
- myrf-2 (Myelin regulatory factor homolog 2, N-terminal)
- nfyb-1 (Nuclear transcription factor Y subunit nfyb-1)
- nhr-171 (Nuclear receptor domain-containing protein)
- nhr-2 (Nuclear hormone receptor family member nhr-2)
- nhr-23 (Nuclear hormone receptor family member nhr-23)
- nhr-25 (Nuclear hormone receptor family member nhr-25)
- nhr-49 (NR LBD domain-containing protein;Nuclear hormone receptor family member nhr-49)
- nhr-57 (Nuclear hormone receptor family member nhr-57)
- nhr-68 (NR LBD domain-containing protein;Nuclear hormone receptor family member nhr-68)
- nhr-69 (Nuclear hormone receptor family member nhr-69)
- nhr-79 (Nuclear hormone receptor family member nhr-79;Nuclear receptor domain-containing protein)
- nob-1 (Homeobox protein nob-1)
- pal-1 (Homeobox protein pal-1)
- pax-3 (Paired box protein 3 homolog)
- pbrm-1 (Bromo domain-containing protein;HMG box domain-containing protein)
- pes-1 (Forkhead box protein pes-1)
- pgp-2 (ABC-type xenobiotic transporter)
- pgp-3 (Multidrug resistance protein pgp-3)
- pha-4 (Defective pharyngeal development protein 4)
- pros-1 (Homeobox protein prospero homolog 1)
- R144.3 (C2H2-type domain-containing protein)
- rbm-26 (C3H1-type domain-containing protein;RRM domain-containing protein)
- ref-1 (Regulator of fusion ref-1)
- ref-2 (Zinc finger transcription factor ref-2)
- saeg-2 (Suppressor of activated egl-4 protein 2)
- sdc-2 (Sex determination and dosage compensation protein sdc-2)
- sdz-28 (BTB domain-containing protein)
- sdz-38 (C2H2-type domain-containing protein)
- sea-1 (T-box transcription factor 18)
- skr-8 (Skp1-related protein)
- sma-9 (Transcription factor sma-9)
- sup-37 (C2H2-type domain-containing protein)
- swsn-7 (ARID domain-containing protein;SWI/SNF chromatin remodeling complex subunit swsn-7)
- T22C8.3 (C2H2-type domain-containing protein)
- tbx-11 (Putative T-box protein 11)
- tbx-35 (T-box transcription factor tbx-35)
- tbx-38 (T-box protein 38)
- tbx-8 (T-box transcription factor tbx-8)
- tbx-9 (T-box transcription factor tbx-9)
- tlp-1 (Zinc finger protein tlp-1)
- tps-2 (Alpha,alpha-trehalose-phosphate synthase;Trehalose-6-phosphate phosphatase C-terminal domain-containing protein)
- unc-130 (Forkhead box protein unc-130)
- vab-7 (Homeobox protein vab-7)
- zip-9 (BZIP domain-containing protein)
- ZK185.1 (C2H2-type domain-containing protein;Coiled-coil domain-containing protein 52)
